T cell differentiation
Xenopus tropicalis, Gene Ontology annotations

The process in which a precursor cell type acquires characteristics of a more mature T-cell. A T cell is a type of lymphocyte whose definin characteristic is the expression of a T cell receptor complex.

Identifier: GO:0030217
Synonyms: T lymphocyte differentiation; T-cell differentiation; T-lymphocyte differentiation
Parent terms: is a lymphocyte differentiation; is a T cell activation
Child terms with annotated genes: T cell differentiation involved in immune response (2); T cell lineage commitment (1); T cell differentiation in thymus (4); T cell selection (3); cytotoxic T cell differentiation (1); alpha-beta T cell differentiation (3)
Aspect: biological process
Evidence codes: IBA biological aspect of ancestor

Genes annotated directly (1):
- lck (LCK proto-oncogene, Src family tyrosine kinase): involved in, IBA

Further genes annotated to more specific terms (8):
- LOC100489117
- batf (basic leucine zipper transcription factor, ATF-like)
- eomes (eomesodermin)
- cd3e (CD3e molecule)
- cd3g (CD3g molecule)
- rabl3 (RAB, member of RAS oncogene family-like 3)
- rag1 (recombination activating gene 1)
- itk (IL2-inducible T cell kinase)
